Organism: Homo sapiens
Source: Probes & Drugs

Targets (4):
- TEAD1 (TEA domain transcription factor 1): inhibitor
- TEAD2 (TEA domain transcription factor 2): inhibitor
- TEAD3 (TEA domain transcription factor 3): inhibitor
- TEAD4 (TEA domain transcription factor 4): inhibitor

Compound: VT104
